# corneal dystrophy

Organism: Homo sapiens
Source: Harmonizome dataset DISEASES Text-mining Gene-Disease Association Evidence Scores
Set type: disease
Association: gene-disease associations from automated text-mining of biomedical literature
Measurement: association by text-mining

Genes (196):
TGFBI, CHST6, COL8A2, KRT12, SLC4A11, TACSTD2, UBIAD1, KRT3, VSX1, GCDH, GSN, SECTM1, FBXO7, COL8A1, KERA, TCF4, GPR157, KLHL20, TBCD, ZEB1, PTPRG, EPYC, AGBL1, LUM, TMEM74,
DCN, LOXHD1, TM9SF1, CDK13, GLYCAM1, CHST1, LZIC, DOCK9, LCAT, H3-5, MATN4, MIR184, CHST5, KRT6B, DHX9, TBL2, KRT6A, BFSP1, CLU, UPK1B, LTF, KRT86, AK1, MATN2, CLSTN1,
GCNT2, TGFB1, FN1, KRT9, NEUROD2, PAX6, RNGTT, PBK, APCS, PIKFYVE, KRT2, NUMB, FAM3C, DRAM1, ZNF469, GIN1, APOA4, CTSV, TJP1, KRT16, RAB3GAP1, CRYGB, CLDN1, CLDN7, PITX2,
TTK, NLGN1, TNFAIP6, NFE2L2, PEX14, HLA-F, HCG4P11, SBF2, KLK14, FBLN2, IMPA1, KLHL2, PTK6, AFM, DFFA, KRT81, CHRM1, ANGPTL7, DPT, FIG4, CORO1A, THBS4, OCLN, CTNNBIP1, COL4A2,
IDS, PRDX5, COL5A1, HRG, SOAT1, MBTPS2, HTRA1, ALDH3A1, MIR137, H6PD, MT3, CUL3, ITK, HEY2, MTMR2, DNAH8, APOE, TTR, CTSD, CST4, SLC3A2, FBN1, FBLIM1, CILK1, PIDD1,
GLA, FMOD, CCL4L2, CYP4V2, ASPN, CCL4L1, IFITM2, FZD4, COL4A4, COL4A1, PGLS, KRT17, KIF1B, RPTOR, ARID1A, COL4A3, FEN1, SAA1, GYPE, OR10K2, SDHC, KEAP1, TAGLN, RBP3, ATG5,
HLA-DMA, VCAN, CRYZ, ASPSCR1, MCM8, FASLG, SDHD, F2R, SDHB, DNTT, CCL4, RAD51, FOXO1, GLB1, SMAD3, ARL6IP5, SERPINE2, MAP1LC3B, C1R, SGCD, ITGA6, AMELY, NID1, IGFBP5, AMELX,
GSR, ABCC6, SQSTM1, ELN, ADH1B, MTOR, GGT2P, SMAD7, ABO, HBD, COL2A1, DICER1, MAP4, COL7A1, BCL2L1, KRT18, DDIT3, PTGER4, ACP3, BECN1, HBB
